Relations of Homo sapiens XAF1 in curated interaction databases, through Pathway Commons

XAF1 interacts with AKT1 (IntAct/BioGRID) [PMID 32296183, 33961781]; AKT2 (BioGRID) [PMID 33961781]; APP (BioGRID) [PMID 21832049]; ASPSCR1 (BioGRID) [PMID 33961781]; BIRC2 (BioGRID) [PMID 17613533]; BIRC3 (BioGRID) [PMID 17613533]; BIRC7 (IntAct/BioGRID) [PMID 17613533, 32296183]; BRCA1 (BioGRID) [PMID 35430604]; CHEK1 (BioGRID) [PMID 19628579]; CREBBP (BioGRID) [PMID 18362468]; ESR1 (BioGRID) [PMID 35430604]; GLS2 (IntAct/BioGRID) [PMID 32296183]; HIPK2 (BioGRID) [PMID 25313037]; HSPA5 (BioGRID) [PMID 35902580]; HSPBAP1 (BioGRID) [PMID 33961781]; IRF1 (BioGRID) [PMID 30042418, 35972291]; LRSAM1 (IntAct/BioGRID) [PMID 32296183]; NAIP (BioGRID) [PMID 17613533]; OR4X2 (BioGRID) [PMID 33961781]; PDSS1 (BioGRID) [PMID 33961781]; RFC5 (IntAct/BioGRID) [PMID 32296183]; RIPK1 (BioGRID) [PMID 27768232]; RNF114 (IntAct/BioGRID) [PMID 23645206, 25313037, 32296183, 33961781, 35902580]; RNF166 (IntAct/BioGRID) [PMID 32296183, 33130818, 33961781]; SEPHS1 (IntAct/BioGRID) [PMID 32296183].
XAF1 interacts with SIAH2 (BioGRID) [PMID 25313037]; TATDN1 (BioGRID) [PMID 33961781]; TP53 (BioGRID) [PMID 25313037]; TRAF2 (BioGRID) [PMID 27768232]; TRIM11 (BioGRID) [PMID 33961781]; TRIM21 (IntAct/BioGRID) [PMID 32296183]; TRIM47 (BioGRID) [PMID 33961781]; TRIM50 (IntAct/BioGRID) [PMID 32296183]; TRIM54 (IntAct/BioGRID) [PMID 32296183]; TRIML2 (IntAct/BioGRID) [PMID 32296183]; TSGA10IP (BioGRID) [PMID 33961781]; TSPY1 (BioGRID) [PMID 33961781]; TSPY3 (BioGRID) [PMID 33961781]; UBXN2B (IntAct/BioGRID) [PMID 32296183]; VCP (IntAct/BioGRID) [PMID 32296183]; XIAP (BioGRID/HPRD) [PMID 11175744, 17613533, 22811387, 23323858, 33130818].